PMC193633-gb-2003-4-7-r46-s4.xls-Terms With Genes Up C U118 A549-Gene
Homo sapiens, Enrichr library Rummagene signatures

Study: PMC193633
Set type: gene sets mined from supplementary tables of open-access papers
Resource: https://rummagene.com/

Labelled up (82):
ASNS, ATP2B1, BNIP3, CCNB1, CCND3, CCT3, CCT5, CDC123, CDC20, CDC6, CKS2, CLN3, COPS8, DTYMK, EIF2S1, EMP2, ETF1, FEN1, FOXM1, GET3, GGH, GSPT1, GYG1, H2AX, H2AZ1,
HEXB, HLA-DMB, HPRT1, HRAS, HSPE1, IFI30, ILF3, IPO5, KPNA2, LRPPRC, LSS, MAPKAPK3, MCM2, MCM3, MCM4, MCM7, MRPL12, MSH2, MTHFD1, NAPA, NARS1, NEDD4, NELFE, NINJ1, NRGN,
NTHL1, PDCD2, PDXK, PIK3R4, PPAT, PPP1R7, PRIM1, PRIM2, PSIP1, PSMC2, PSMD14, RANGAP1, RBMX, RFC3, RFC4, RRAS2, RRM1, RSU1, SC5D, SHMT1, SNRPD3, SRSF3, SUMO1, TCP1, TFAM,
TKT, TOP2A, TUBG1, TYRO3, UBE2C, UBE2G1, USP14
